# dipeptidyl-peptidase activity

Organism: Saccharomyces cerevisiae S288C
Source: Gene Ontology annotations
Aspect: molecular function
Evidence codes: IBA biological aspect of ancestor; IDA direct assay; IEA electronic annotation; ISS sequence or structural similarity

Catalysis of the hydrolysis of N-terminal dipeptides from a polypeptide chain.

Genes annotated directly (3):
- DAP2 (dipeptidyl aminopeptidase): enables, IDA PMID:2647766; IBA
- STE13 (Ste13p): enables, IBA
- YOL057W (dipeptidyl-peptidase III): enables, IDA PMID:19825391; IEA; IBA; ISS PMID:18550518

Identifier: GO:0008239
Parent terms: is a exopeptidase activity
